positive regulation of attachment of spindle microtubules to kinetochore
Danio rerio, Gene Ontology annotations

Any process that activates or increases the frequency, rate or extent of the attachment of spindle microtubules to the kinetochore.

Identifier: GO:0051987
Synonyms: up regulation of attachment of spindle microtubules to kinetochore; up-regulation of attachment of spindle microtubules to kinetochore; upregulation of attachment of spindle microtubules to kinetochore
Parent terms: is a positive regulation of chromosome segregation; is a regulation of attachment of spindle microtubules to kinetochore
Regulates: positively regulates attachment of spindle microtubules to kinetochore
Child terms with annotated genes: positive regulation of attachment of mitotic spindle microtubules to kinetochore (1)
Aspect: biological process
Evidence codes: IBA biological aspect of ancestor

Genes annotated directly (1):
- rcc2 (regulator of chromosome condensation 2): involved in, IBA

Further genes annotated to more specific terms (1):
- kat2b (lysine acetyltransferase 2B)
